# lipoid nephrosis

Organism: Xenopus laevis
Source: Alliance of Genome Resources disease annotations
Evidence codes: IEA electronic annotation

A kidney disease with no or minimal histological glomerular changes on light microscopy and with no immune deposits. It is characterized by lipid accumulation in the epithelial cells of KIDNEY TUBULES and in the URINE. Patients usually show NEPHROTIC SYNDROME indicating the presence of PROTEINURIA with accompanying EDEMA.

Associated genes (4):
- stat6.S (signal transducer and activator of transcription 6 S homeolog): implicated via orthology, IEA based on STAT6 (Hsa)
- stat6.L (signal transducer and activator of transcription 6 L homeolog): implicated via orthology, IEA based on STAT6 (Hsa)
- nr3c1.L (nuclear receptor subfamily 3 group C member 1 L homeolog): marker via orthology, IEA based on NR3C1 (Hsa)
- nr3c1.S (nuclear receptor subfamily 3 group C member 1 S homeolog): marker via orthology, IEA based on NR3C1 (Hsa)

Identifier: DOID:10966
Synonyms: Glomerulopathies, Minimal Change; Idiopathic Minimal Change Nephrotic Syndrome; Lipoid Nephroses; Minimal Change Disease; Minimal Change Diseases; Minimal Change Glomerulonephritides
Parent terms: is a nephrotic syndrome; is a nephrosis; is a glomerulonephritis
